Relations of Homo sapiens GRPEL2 in MSigDB transcription factor motif sets, through Pathway Commons

GRPEL2 has its expression controlled by ELK1; NF1; TCF3.